# arylformamidase activity

Organism: Arabidopsis thaliana
Source: Gene Ontology annotations
Aspect: molecular function
Evidence codes: IBA biological aspect of ancestor; IEA electronic annotation

Catalysis of the reaction: N-formyl-L-kynurenine + H2O = formate + L-kynurenine.

Genes annotated directly (3):
- AT1G44542 (Cyclase family protein): enables, IEA; IBA
- AT4G34180 (Cyclase family protein): enables, IEA; IBA
- AT4G35220 (Cyclase family protein): enables, IEA; IBA

Identifier: GO:0004061
Parent terms: is a hydrolase activity, acting on carbon-nitrogen (but not peptide) bonds, in linear amides
